# regulation of neurological system process

Organism: Homo sapiens
Source: miEAA, miRPathDB GO Biological process mature

microRNAs (3):
hsa-miR-200a-3p, hsa-miR-200c-3p, hsa-miR-205-5p
